Organism: Sus scrofa
Source: Gene Ontology annotations
Aspect: molecular function
Evidence codes: IEA electronic annotation

Genes annotated directly (4):
- KCNJ6 (potassium inwardly rectifying channel subfamily J member 6): enables, IEA
- KCNJ3 (potassium inwardly rectifying channel subfamily J member 3): contributes to, IEA | enables, IEA
- KCNJ9 (potassium inwardly rectifying channel subfamily J member 9): contributes to, IEA | enables, IEA
- KCNJ5 (potassium inwardly rectifying channel subfamily J member 5): contributes to, IEA | enables, IEA

GO term: G-protein activated inward rectifier potassium channel activity
Enables the transmembrane transfer of a potassium ion by an inwardly-rectifying voltage-gated channel, where the inward rectification is due to a voltage-dependent block of the channel pore by a G protein. An inwardly rectifying current-voltage relation is one where at any given driving force the inward flow of K+ ions exceeds the outward flow for the opposite driving force.
Identifier: GO:0015467
Synonyms: G protein activated inward rectifier potassium channel activity; G protein enhanced inward rectifier potassium channel activity; G-protein enhanced inward rectifier potassium channel activity; G-protein-activated inward rectifier potassium channel activity; G-protein-enhanced inward rectifier potassium channel activity
Parent terms: is a inward rectifier potassium channel activity
